# protein localization to nucleoplasm

Organism: Homo sapiens
Source: Gene Ontology annotations
Aspect: biological process
Evidence codes: IDA direct assay; IMP mutant phenotype

A process in which a protein is transported to, or maintained in, a location within the nucleoplasm.

Genes annotated directly (2):
- NOP53 (NOP53 ribosome biogenesis factor): involved in, IMP PMID:25818168; IMP PMID:27323397
- FYRD1 (FYRN and FYRC domains INO80 complex interactor 1): involved in, IDA PMID:17110379

Further genes annotated to more specific terms (2):
- WRAP53 (WD repeat containing antisense to TP53)
- DKC1 (dyskerin pseudouridine synthase 1)

Identifier: GO:1990173
Synonyms: protein localisation to nucleoplasm
Parent terms: is a protein localization to nucleus
Child terms with annotated genes: protein localization to nuclear body (2)
